Organism: Homo sapiens
Source: Probes & Drugs

Targets (5):
- CYP3A4 (cytochrome P450 family 3 subfamily A member 4): biochemical pActivity 5.05
- FGFR1 (fibroblast growth factor receptor 1): inhibitor; biochemical pActivity 7.68
- FGFR2 (fibroblast growth factor receptor 2): inhibitor; biochemical pActivity 9.0; cellular pActivity 9.0
- FGFR3 (fibroblast growth factor receptor 3): inhibitor; biochemical pActivity 8.94; cellular pActivity 9.35
- FGFR4 (fibroblast growth factor receptor 4): inhibitor; biochemical pActivity 6.84

Compound: compound 29 [PMID: 36356320]
